Organism: Homo sapiens
Source: Enrichr library HuBMAP ASCTplusB augmented 2022
Set type: marker genes of a cell type
Resource: https://hubmapconsortium.github.io/ccf-asct-reporter/

Genes (108):
BCL2A1, CASP1, CCND2, CCR4, CCR6, CCR7, CD2, CD27, CD28, CD3D, CD3E, CD3G, CD4, CD40LG, CD5, CD69, CD8A, CD96, CTLA4, CXCR3, CXCR4, EMP3, FASLG, FYN, GIMAP7,
GPR171, GPR174, ICOS, ID2, IL10RA, IL2RA, IL2RB, IL2RG, IL7R, IRAG2, ITGA4, ITGB2, ITGB7, ITM2A, KLRG1, LAT, LTA, LTB, MAP4K1, MFNG, PRF1, PRKCB, PTPRC, RAC2, RUNX3,
SH2D1A, SIRPG, SLA, SLAMF1, STAT4, TBX21, TCF7, THEMIS, TNF, TNFSF8, TRAC, TRAT1, TRAV1-2, TRAV12-1, TRAV12-2, TRAV12-3, TRAV13-1, TRAV13-2, TRAV14DV4, TRAV16, TRAV17, TRAV19, TRAV2, TRAV21, TRAV22,
TRAV23DV6, TRAV26-1, TRAV27, TRAV29DV5, TRAV36DV7, TRAV38-1, TRAV38-2DV8, TRAV4, TRAV41, TRAV5, TRAV8-1, TRAV8-2, TRAV8-3, TRAV8-4, TRAV8-6, TRBC1, TRBV11-3, TRBV18, TRBV19, TRBV2, TRBV20-1, TRBV21-1, TRBV27, TRBV29-1, TRBV3-1,
TRBV5-4, TRBV6-6, TRBV7-2, TRBV7-3, TRBV7-9, TRBV9, TRDV1, UBASH3A

Gene list: T-helper 1 cell - Lymph Node
